# PMC2997801__F1

Organism: Homo sapiens
Source: Harmonizome dataset PFOCR Pathway Figure Associations 2023
Set type: pathway

Positioning NFKB in multiple myeloma (Pathway Figure Optical Character Recognition, )

Genes (9):
- CD40 (CD40 molecule)
- CYLD (CYLD lysine 63 deubiquitinase)
- IGF1 (insulin like growth factor 1)
- IGF1R (insulin like growth factor 1 receptor)
- LTBR (lymphotoxin beta receptor)
- PI3 (peptidase inhibitor 3)
- STAT3 (signal transducer and activator of transcription 3)
- TRAF2 (TNF receptor associated factor 2)
- TRAF3 (TNF receptor associated factor 3)

Study: PMC2997801
Link: https://pfocr.wikipathways.org/figures/PMC2997801__F1.html
